Organism: Homo sapiens
Source: MSigDB C2, Enrichment Map gene sets

Genes (7):
JAK1, JAK3, MAPK1, MAPK3, MTOR, STAT3, TYK2

Pathway: BIOCARTA_STAT3_PATHWAY
